Organism: Sus scrofa
Source: Gene Ontology annotations
Aspect: molecular function
Evidence codes: IBA biological aspect of ancestor; IEA electronic annotation

Genes annotated directly (3):
- SLC37A1 (solute carrier family 37 member 1): enables, IEA; IBA
- SLC37A2 (solute carrier family 37 member 2): enables, IEA; IBA
- SLC37A4 (solute carrier family 37 member 4): enables, IBA; IEA

GO term: glucose 6-phosphate:phosphate antiporter activity
Enables the transfer of a solute or solutes from one side of a membrane to the other according to the reaction: glucose 6-phosphate(out) + phosphate(in) = glucose 6-phosphate(in) + phosphate(out).
Identifier: GO:0061513
Synonyms: glucose 6-phosphate:inorganic phosphate antiporter activity
Parent terms: is a glucose-6-phosphate transmembrane transporter activity; is a hexose-phosphate:phosphate antiporter activity
